microRNA set: Chlamydia
Species: Homo sapiens
Database: miEAA, MNDR precursor

microRNAs (2):
- hsa-mir-146a
- hsa-let-7b
